non-sequence-specific DNA binding, bending
Canis lupus familiaris, Gene Ontology annotations

The activity of binding selectively and non-covalently to DNA in a sequence-independent manner and distorting the original structure of DNA, typically a straight helix, into a bend, or increasing the bend if the original structure was intrinsically bent due to its sequence.

Identifier: GO:0044378
Synonyms: DNA bending involving non-sequence-specific DNA binding
Parent terms: is a DNA binding, bending
Aspect: molecular function
Evidence codes: IEA electronic annotation; ISS sequence or structural similarity

Genes annotated directly (3):
- PARP1 (poly(ADP-ribose) polymerase 1): enables, IEA
- SAP30L (SAP30 like): enables, IEA
- HMGB1 (high mobility group box 1): enables, ISS
